NR5A2 (nuclear receptor subfamily 5 group A member 2)
Homo sapiens, ChEA3 tissue library, muscle

Content: genes co-expressed with the factor in samples of this tissue

Co-expressed genes (300):
CASP10, IL12RB1, ZNF506, HCAR1, RNF125, SLC35E3, SPN, NANOG, SPIB, RPS6KA5, SH2D3A, CA5A, TMEM192, HINFP, LRRC57, SACK1F, GABPB2, FUT2, ZBTB25, CATSPER2, IKZF3, PEX26, RP11-307A17.2, FAM221A, ZNF793,
ZNF445, KLHL6, ZNF713, ZC3H12D, ZNF440, TSLIG3C, MTO1, ZNF347, CAPS, DISP2, TSPAN10, NCMAP, METTL2B, ABCC9, NPFFR1, TCF23, KIR3DX1, MCF2L2, CTCFL, SLC27A5, ZBTB8B, RP5-1000K24.2, LY9, CCDC198, FAM227A,
SSTR2, ZNF891, LAIR1, ZNF383, ZNF101, SLFN12L, CCL22, SPIRE2, CYP1A2, CYP3A5, ADAMTSL3, BCL2L14, ZNF26, C2orf81, RASEF, CYP4F8, GFOD2, TMEM236, C15orf40, HELB, RPAP2, HYKK, RP11-124L9.2, NIBAN3, RP11-111M22.2,
SFXN2, LYPD5, NOPCHAP1, ATP9B, DNAAF1, OR7D2, ZNF554, CLN3, PLPP2, NWD1, CHST12, ZNF716, CTC-281F24.3, LRRC74B, GPALPP1, OLA1P3, MARVELD3, C2orf92, ZNF562, RASSF6, SLC6A20, GFI1B, CYB5R5, CYP3A43, RP11-47I22.4,
ZNF774, YWHAQP5, RP11-10O17.1, CATSPERG, ZNF665, SCART1, LINC02898, ZNF431, PON3, SHPRH, ZNF429, CFAP97D1, SIDT1, CCDC30, C12orf76, MRPS17P1, AKR1B15, SLC37A2, ZNF493, ZNF483, POU5F2, ZNF70, PPP5D1P, ZNF382, UPB1,
SCIN, RP11-586D19.1, FAM241A, ACBD7, SPATA6L, C4BPB, PDE6A, GALR1, FSIP2, SULT1B1, ADGRF1, KIAA1328, SLC14A2, FRK, AC156455.2, ZNF674, IDO2, UGT1A1, PKD1L2, FAM228B, CDKL5, F2RL3, MYCBPAP, RP11-169L17.3, PDZD7,
CYP27C1, WDPCP, INO80C, AC008072.1, KLF8, SVOP, ZNF430, CCR4, ZKSCAN3, CEACAM22P, CCDC125, ZFP14, ORC4, KIF6, KLRD1, ZBTB8A, RP11-551L14.4, EYS, DLEU1, ZNF788P, MORN3, CRYBB2P1, MYO15A, RP11-226E21.4, ITK,
HERC2P8, C4orf36, GOLGA8R, HERC2P5, AC110926.4, ATXN3, RP1-76C18.1, RP11-286N22.8, TTC7B, GPR82, KPNA5, RP11-386I23.1, HAMP, ZNF519, SGK3, FUT1, AC073065.3, HLA-DQA1, SLC26A8, TMEM116, MEIOC, STARD8, SLC28A2, RP11-9J18.1, BORCS8,
BCAS3, PRSS27, NEDD4, PARP15, TOGARAM2, CD226, KLRK1, KCNB1, RILPL2, ERVW-1, ZNF527, CREG2, GSTO2, BCAS4, HTRA4, RDH16, TAF8, EFCAB3, ANKS4B, RP11-455G16.1, TCAF2, SPP2, LRRTM4, SFT2D2, SCLY,
KYNU, HAP1, KIAA2012, NTRK3, MAPKAPK5, PXMP4, COL28A1, REL, SMAD2, RBM28, POC1B, PLEKHD1, GSDMA, WHAMMP3, GLB1L3, FRRS1L, WDR17, TCEANC2, PDE12, ATP10B, DDX25, FMO5, TPH2, NLRP12, POU2AF1,
MTCO1P25, RP11-153I24.5, RP11-536C10.3, ZNF471, IYD, ANXA13, LCLAT1, PYHIN1, PAAF1, SHC4, ZNF280D, AGBL4, P2RX5-TAX1BP3, WDR97, CCDC144CP, SAG, INTU, SZT2, METTL21A, CLN5, ZSCAN30, HERC2P9, AC073333.1, MIPOL1, ASB3,
FGF13, CHRNA7, OPHN1, TRPM6, ZNF670-ZNF695, AGO3, NFX1, PSD4, TMEM212, EPPIN, HTN3, WNT9B, PCDHA4, DRAXIN, AL023806.1, ZDHHC15, BLOC1S6, VSIG1, WDR31, IZUMO2, ZNF791, TTC22, MTRFR, ZNF546, RP11-624J6.2
